Organism: Homo sapiens
Source: Enrichr library Rummagene signatures
Set type: gene sets mined from supplementary tables of open-access papers
Resource: https://rummagene.com/

Labelled up (350):
AAGAB ACADM ACIN1 ADAMTS4 AFDN AFF2 AKAP8L ALKBH5 ALYREF AP5Z1 APBB1 APEX1 API5 AR ARHGAP18 ARL6IP4 ASCC1 ASCC2 ASCC3 ATOH8 ATP6V0A1 ATPAF2 ATXN2L BARD1 BASP1
BAZ2A BCAS2 BCLAF1 BDNF BMP2K BNIP3L BRD1 BRD2 CACTIN CARMIL1 CASC3 CBLL1 CBLL2 CBX4 CBY1 CCNL1 CCNL2 CD2BP2 CDC34 CDC5L CDK12 CDK13 CDYL CHD5 CHTOP
CIRSR CKAP4 CLK2 CLK3 CNOT7 COPS4 CPSF6 CRNKL1 CRY2 CSNK1A1 CTR9 CWC15 CWC22 CWC25 CXXC1 CYGB DAZAP2 DDX17 DDX39A DDX39B DDX3X DDX42 DDX46 DENND1B DGKQ
DGKZ DHX15 DHX36 DOCK1 DPP3 DUSP10 DUSP11 DYRK1A DYRK3 EAF1 EFTUD2 EHMT2 EIF4A3 EIF4ENIF1 ELL EP400 EPAS1 ERBIN FAM107A FAM76B FBXL4 FIBP FNBP4 FNDC1 FOXO4
FTO FYTTD1 GADD45A GATAD2A GATAD2B GCAT GLI2 GLI3 GLIS2 GLYR1 GPATCH2 GRK5 GTF2E2 GTF2H2 GTF2H2C GTF2H2C_2 GTF2H4 HABP4 HAUS6 HBP1 HDAC5 HEXIM2 HIF1A HIF3A HIPK1
HNRNPU HP1BP3 HSF4 HSPA1A HSPA1B IK IL16 ITPKC JADE1 KAT6A KAZN KIF22 KMT2E LHPP LIMK1 LMNA LPXN LUC7L2 LUC7L3 MAGOH MAML1 MAML2 MAML3 MAPK14 MAPT
MBD1 MBD4 MECOM MEF2C METTL3 MNDA MOCS2 MORF4L1 MPP1 NAMPT NCAPG2 NCBP3 NEK6 NFATC4 NFKBIZ NOC3L NONO NOSTRIN NR3C1 NR4A2 NRIP1 NSRP1 NXF1 NXT1 OGG1
OSGEP PABPN1 PACSIN2 PATL1 PCBP1 PHF5A PHF7 PIAS1 PIAS2 PIAS3 PIN1 PIP5K1A PLAG1 PLCB1 PLRG1 PNISR PNN POLDIP3 POLI POLR2D POLR3D POMP PPIE PPIG PPP1CC
PPP1R16B PPP1R8 PQBP1 PRCC PRKAA1 PRKAA2 PRKACA PRP4K PRPF18 PRPF19 PRPF3 PRPF31 PRPF4 PRPF40A PRPF40B PRPF6 PRPF8 PSKH1 PSME4 PSPC1 PUM1 PYHIN1 RAF1 RBBP6 RBM10
RBM11 RBM14 RBM14-RBM4 RBM15 RBM15B RBM19 RBM25 RBM27 RBM39 RBM4 RBM4B RCHY1 REXO4 RFXAP RING1 RNF113A RNF169 RNF34 RNPS1 RREB1 RSRC1 RUFY1 S100PBP SAP130 SAP18
SARNP SART1 SART3 SCNM1 SDCBP2 SETD1A SETD1B SF3A1 SF3A2 SF3A3 SF3B1 SF3B2 SFMBT2 SFPQ SGK1 SLU7 SMC4 SMC5 SMC6 SMNDC1 SMU1 SMURF2 SNRNP40 SNRNP70 SNRPA1
SNRPB2 SNURF SNW1 SON SPOP SPRTN SREK1 SRP54 SRRM1 SRRM2 SRSF1 SRSF10 SRSF11 SRSF12 SRSF2 SRSF3 SRSF4 SRSF5 SRSF6 SRSF7 SRSF9 SUMO1 SURF2 SYF2 TAB1
TAF5L TAP2 TARDBP TATDN2 TBXA2R TCF12 TCF3 TENM1 TEPSIN TERT TFIP11 THAP7 THOC1 THOC2 THOC3 THOC6 THOC7 THRAP3 TIMM50 TKT TMEM179B TOE1 TOPORS TRIP11 TRIP12
TUT1 U2AF1 U2AF1L4 U2AF2 UNC45A USP22 VPS72 WAC WBP4 WHR1 WRN WTAP YLPM1 YTHDC1 ZBTB16 ZC3H13 ZC3H14 ZC3H18 ZCCHC12 ZCCHC18 ZMIZ1 ZNF106 ZNF217 ZNF638 ZNF830

Gene set: PMC8477010-Table 7.XLSX-C5 CC - Up-Unnamed 6
Study: PMC8477010
